# Klf3 (Kruppel-like transcription factor 3 (basic)) (part 2 of 4)

Organism: Mus musculus
Source: UniBind robust binding sites
Method: ChIP-seq peaks with a well-placed motif match, within 1000 bases of a transcription start site; from most of the collection's experiments

Genes with a site, most supported first, continued:
U2af1, Akap8, Wiz, ENSMUSG00000084600, Cyp4f16, Zfp871, ENSMUSG00000091968, Zfp81, Zfp101, Adamts10, Zfp414, ENSMUSG00000118642, 9130008F23Rik, Cenpq, Mmut, Ptchd4, Slc25a27, Cyp39a1, Enpp4, Runx2, Supt3, Nfkbie, Mrpl14, Tmem63b, Mad2l1bp,
Gtpbp2, Polh, Xpo5, Lrrc73, Tjap1, Zfp318, Dnph1, Mir6976, Mrpl2, Klc4, Rrp36, Mea1, Klhdc3, Tbcc, Taf8, Gm20517, Bysl, Med20, Frs3, Gm21981, Nfya, Oard1, Mocs1, Gm20540, Efhb,
Rab5a, Sgo1, Mpnd, Sh3gl1, Ubxn6, Hdgfl2, Sema6b, Tnfaip8l1, Mydgf, Fem1a, Ticam1, Kdm4b, Nrtn, Clpp, Alkbh7, Gtf2f1, ENSMUSG00000109739, Khsrp, Slc25a23, Trip10, Pja2, Vapa, Rab31, Ralbp1, ENSMUSG00000117335,
Twsg1, Ndufv2, Washc1, Epb41l3, Tgif1, Myl12b, Gm49909, Ndc80, Mettl4-ps1, Wdr43, ENSMUSG00000117637, Ypel5, Lclat1, Gm25406, Dpy30, Slc30a6, Yipf4, Crim1, ENSMUSG00000117648, Fez2, Strn, Cebpzos, Prkd3, Atl2, Srsf7,
Ttc39d, Dhx57, Morn2, Eml4, Cox7a2l, Ppm1b, 1110020A21Rik, Six2, Rhoq, Pigf, Cript, Socs5, Ttc7, 4833418N02Rik, Calm2, ENSMUSG00000117361, Msh2, Msh6, Foxn2, Ston1, Mettl4, 2700099C18Rik, Crem, Gm6225, Map3k8,
4833419F23Rik, Gm50096, Jcad, Svil, Arhgap12, Kif5b, Rab18, Wac, ENSMUSG00000117505, Colec12, Thoc1, Rock1, Esco1, Rbbp8, Gm50069, Riok3, Rmc1, Ankrd29, Osbpl1a, Gm49970, Taf4b, Cdh2, Trappc8, Rnf138, Dtna,
ENSMUSG00000114088, Mapre2, Zfp397, Ino80c, Rprd1a, Mocos, Tpgs2, AW554918, Pik3c3, Slc25a46, ENSMUSG00000092124, Sap130, Ammecr1l, Polr2d, Gm26533, Wdr33, Iws1, Gypc, Stard4, Nrep, Gm10549, Apc, Reep5, Brd8, Kif20a,
Cdc23, Fam53c, Kdm3b, Egr1, Etf1, Hspa9, Ctnna1, Snhg4, Matr3, Paip2, Gm50163, Spata24, Gm50318, Ube2d2a, Gm41693, ENSMUSG00000118358, Nrg2, Cystm1, Sra1, Slc35a4, Apbb3, Tmco6, Wdr55, Hars1, Hars2,
BC037039, Diaph1, Fchsd1, Rnf14, Gnpda1, Ndfip1, Spry4, ENSMUSG00000118257, Arhgap26, ENSMUSG00000085289, Rbm27, Gm4013, Tcerg1, Dpysl3, Dcp2, Trim36, ENSMUSG00000103616, Ccdc112, Fem1c, Tmed7, Eif1a, Ap3s1, Atg12, Commd10, ENSMUSG00000117588,
Phax, Aldh7a1, Lmnb1, Marchf3, Prrc1, Slc12a2, Smim3, Dctn4, Rbm22, Synpo, Tcof1, Pdgfrb, Csnk1a1, Mir145a, ENSMUSG00000097324, Pcyox1l, Grpel2, 1500015A07Rik, Ablim3, Adrb2, Gm9949, Fbxo38, Spink10, Apcdd1, Gm50128,
Napg, Nars1, Nedd4l, Gm22567, Sec11c, Chmp1b, Gm50169, Tubb6, Afg3l2, Seh1l, Gm26910, Cep192, 4930549G23Rik, Rnmt, Mims1, Tcf4, Rab27b, 4930503L19Rik, Stard6, Mex3c, Acaa2, ENSMUSG00000088689, Gm23119, Smad7, Gm20544,
Ctif, Smad2, Ier3ip1, ENSMUSG00000117732, Ark2n, ENSMUSG00000056682, Haus1, Epg5, Adnp2, Rbfa, Naa12, Txnl4a, Slc66a2, Ctdp1, Gm50209, Nfatc1, Atp9b, 4930445N18Rik, Zfp516, Ptgr3, Zfp407, Cndp2, Cyb5a, Tmx3, Tesmin,
Ppp6r3, 1810055G02Rik, Gm36608, Kmt5b, Chka, ENSMUSG00000082848, Tcirg1, Ndufs8, Aldh3b1, Ankrd13d, 2010003K11Rik, Pcx, Lrfn4, Rbm14, Gm21992, Ccs, Ccdc87, Actn3, Zdhhc24, Dpp3, Slc29a2, Rin1, Cd248, Yif1a, Klc2,
ENSMUSG00000117710, Pacs1, Sf3b2, Gm50203, Eif1ad, Banf1, Drap1, AI837181, Fosl1, Efemp2, Mus81, ENSMUSG00000117966, Ap5b1, Kat5, Rela, Fam89b, Znrd2, Gm50387, Scyl1, ENSMUSG00000043488, Neat1, ENSMUSG00000098974, ENSMUSG00000098986, Cdc42ep2, Pola2,
Capn1, Mrpl49, Fau, Znhit2, Tm7sf2, Vps51, Cdca5, Zfpl1, Snx15, Arl2, Ppp2r5b, Men1, Map4k2, Sf1, ENSMUSG00000079467, Nrxn2, Gm14965, Rps6ka4, Esrra, Gpr137, Bad, Plcb3, Ppp1r14b, Fkbp2, Dnajc4,
Nudt22, Trpt1, Otub1, Naa40, Mark2, Spindoc, ENSMUSG00000099923, Zfta, Atl3, Slc3a2, Gm25855, Gm25894, ENSMUSG00000108414, Stx5a, Tex54, Taf6l, Zbtb3, Ttc9c, Uqcc3, Ints5, Ganab, B3gat3, Eml3, Rom1, Mta2,
ENSMUSG00000114220, Eef1g, Ahnak, Incenp, ENSMUSG00000118100, Gm50324, Fth1, Rab3il1, Fads3, Myrf, Syt7, Tmem216, Ddb1, Vps37c, Tmem109, Mrpl16, Patl1, Osbp, Dtx4, ENSMUSG00000086213, Zfp91, Lpxn, Gm44505, Tle4, Psat1,
Cep78, C130060C02Rik, Gnaq, Vps13a, ENSMUSG00000046388, Prune2, Gm50277, Rfk, Anxa1, Zfand5, 1110059E24Rik, Abhd17b, Smc5, Apba1, Tjp2, Zng1, Smarca2, Pum3, Rfx3, Cdc37l1, Rcl1, Jak2, Brd10, Gm50373, Uhrf2,
Sgms1, Sgms1os1, Pten, Stambpl1, Fas, Ifit2, Pank1, Kif20b, Ankrd1, Pcgf5, Kif11, Cep55, ENSMUSG00000069554, Fra10ac1, Slc35g1, Noc3l, Pdlim1, Aldh18a1, Gm27042, Arhgap19, Zdhhc16, Exosc1, Mms19, Ubtd1, Hoga1,
Avpi1, R3hcc1l, Hps1, Gm16244, Got1, Slc25a28, BC037704, Erlin1, Scd2, Hif1an, Slf2, Mrpl43, Twnk, Lzts2, Sfxn3, Pdzd7, ENSMUSG00000117848, Kazald1, Poll, Dpcd, Fbxw4, Npm3, Gm15491, Armh3, 4930505N22Rik,
Hps6, Ldb1, Pprc1, Nolc1, Gbf1, Nfkb2, 4833438C02Rik, Cuedc2, Actr1a, Trim8, Arl3, Sfxn2, Cnnm2, Pcgf6, Taf5, Pdcd11, Atp5mk, Sh3pxd2a, Stn1, Sfr1, Gsto2, ENSMUSG00000092966, Itprip, Xpnpep1, Add3,
Mxi1, Smndc1, ENSMUSG00000117768, Shoc2, Bbip1, Dclre1a, Nhlrc2, Ablim1, 4930449E18Rik, Atrnl1, Cacul1, ENSMUSG00000092655, Nanos1, Dennd10, Prdx3, Grk5, Nmt2, Suv39h2, Frmd4a, Mcm10, Optn, Upf2, Echdc3, Celf2, Taf3,
ENSMUSG00000103570, Gm13261, Pfkfb3, Ankrd16, Fbh1, Mindy3, Rsu1, Gm13270, Trdmt1, Stam, Stamos, ENSMUSG00000087086, Arl5b, Nsun6, ENSMUSG00000086340, Mir7655, Dnajc1, 4930426L09Rik, Pip4k2a, Otud1, Gm13346, Arhgap21, Gm13375, Pdss1, ENSMUSG00000069136,
Abi1, Acbd5, Mastl, Yme1l1, Spopl, Zmynd19, Pnpla7, Mrpl41, Nelfb, Tubb4b, Tprn, Anapc2, Ssna1, Man1b1, Dpp7, Npdc1, Traf2, Edf1, Rabl6, Camsap1, Nacc2, Qsox2, Gpsm1, Dnlz, ENSMUSG00000086779,
Snapc4, Gm13563, Pmpca, Entr1, Inpp5e, Sec16a, 0610009E02Rik, Snhg7os, Slc2a6, Brd3, Col5a1, ENSMUSG00000085766, Olfm1, Ralgds, Tsc1, Ddx31, Gtf3c4, Setx, Rapgef1, Slc27a4, Urm1, Odf2, Gle1, Sptan1, Dync2i2,
Set, Pkn3, Zdhhc12, Zer1, Tbc1d13, Spout1, Kyat1, Lrrc8a, ENSMUSG00000100747, Nup188, Dolk, Miga2, Dolpp1, Crat, Ptpa, Ier5l, Ntmt1, Tor1a, BC005624, Usp20, Gpr107, D330023K18Rik, Fubp3, Abl1, Aif1l,
Golga2, Swi5, Ciz1, Bbln, Ptges2, Slc25a25, St6galnac6, Fpgs, Cdk9, Mir2861, Mir3960, Tor2a, Ttc16, Ptrh1, Stxbp1, Niban2, Gm13523, Snora65, Garnl3, Angptl2, Zbtb43, Traf1, Cntrl, Gsn, Ggta1,
Dab2ip, Mrrf, Rbm18, ENSMUSG00000081496, Rabgap1, Zbtb26, Zbtb6, Psmb7, Nr6a1, Qtman, Mmadhc, Gm13483, Gm28639, Stam2, Arl6ip6, Prpf40a, Nr4a2, Gpd2, ENSMUSG00000054181, Marchf7, Psmd14, Fign, Scn2a, Stk39, ENSMUSG00000109667,
Cers6, Spc25, Ssb, Ubr3, Dcaf17, Mettl8, Dync1i2, Slc25a12, Pdk1, ENSMUSG00000085439, Cdca7, Sp3os, Scrn3, Cirsr, Atf2, Atp5mc3, Lnpk, ENSMUSG00000087205, ENSMUSG00000052371, Hnrnpa3, Gm24574, Agps, Rbm45, Prkra, Itprid2,
Nckap1, Itgav, ENSMUSG00000081801, Selenoh, Med19, Tmx2, Gm28635, Clp1, Mir130a, Ube2l6, Cnot12, Mtch2, Kbtbd4, Ndufs3, Ptpmt1, ENSMUSG00000091037, Celf1, Acp2, ENSMUSG00000086206, Pacsin3, Arhgap1, Zfp408, Phf21a, Pex16, Cry2,
Slc35c1, ENSMUSG00000085976, Cd82, Cd44, Cat, A930018P22Rik, Hipk3, Cstf3, Eif3m, Rcn1, Arl14ep, Lpcat4, Slc12a6, ENSMUSG00000096764, Emc7, Cdin1, Gm13977, G630016G05Rik, ENSMUSG00000086328, ENSMUSG00000099470, Spred1, Gm13986, Bmf, Inafm2, Knstrn,
Gm14137, Dnajc17, Zfyve19, Vps18, Chac1, Ino80, Chp1, Exd1, Oip5os1, Nusap1, Oip5, Rpap1, Tyro3, Mga, Gm28042, ENSMUSG00000087458, Jmjd7, Ehd4, Tmem87a, Ganc, Haus2, Lrrc57, Stard9, Cdan1, AV039307,
Ttbk2, Ccndbp1, Map1a, Gm14978, Pdia3, Catsper2, Serf2, Gm22953, Hypk, Serinc4, Frmd5, Golm2, Gm14019, Ctdspl2, Mageb3, Spg11, B2m, Ctxn2, Dut, Cep152, Shc4, Eid1, Secisbp2l, Dtwd1, Fam227b,
Trpm7, Sppl2a, Ncaph, Itpripl1, Snrnp200, 1810024B03Rik, Stard7, ENSMUSG00000103957, Morrbid, Tmem87b, Zc3h8, Zc3h6, Gm10762, Polr1b, Ckap2l, Gm14023, Stk35, Nop56, Vps16, Pced1a, Ptpra, Lzts3, Dnaaf9, Atrn, ENSMUSG00000085566,
Adissp, ENSMUSG00000087405, Spef1, Cdc25b, Prnp, Prn, Pcna, ENSMUSG00000087377, Cds2, Crls1, Gm14104, Tmx4, Mkks, Slx4ip, Gm56450, Kif16b, Kif16bos, Dstn, Rrbp1, Snx5, Mgme1, Kat14, Pet117, Polr3f, Dzank1,
Dtd1, Ralgapa2, Nxt1, Napb, Cst3, Apmap, Pygb, Gins1, Nsfl1c, Fkbp1a, ENSMUSG00000087433, Csnk2a1, Sox12, Id1, Ttll9, Pdrg1, Pofut1, Plagl2, Kif3b, Asxl1, 2500004C02Rik, Commd7, Mapre1, Cbfa2t2, Raly,
Eif2s2, Dynlrb1, Map1lc3a, Pigu, Mir695, Trp53inp2, Ncoa6, Ggt7, Acss2, Gss, ENSMUSG00000085010, Mmp24os1, Eif6, Gm16098, Cep250, Ergic3, 6430550D23Rik, Phf20, Rbl1, Ctnnbl1, Sack1d, Dhx35, Zhx3, Ift52, Mybl2,
Oser1, ENSMUSG00000099632, Fitm2, ENSMUSG00000053353, Ttpal, Ccn5, Ywhab, Tomm34, Stk4, Sdc4, Ube2c, ENSMUSG00000086453, Snx21, Acot8, Zswim3, Pltp, Pcif1, Zfp335, Zfp335os, Elmo2, Zfp334, Arfgef2, Ddx27, Znfx1, Zfas1,
Gm25878, ENSMUSG00000098430, Kcnb1, 1110018N20Rik, Slc9a8, Rnf114, ENSMUSG00000085914, Gm20431, Peds1, Gm14321, Ptpn1, Gm52960, Zfp64, Mims2, Rtf2, LOC118568483, Rae1, Pmepa1, Pmepa1os, Rab22a, Ppp4r1l-ps, Stx16, Atp5f1e, Gm14403, Gm14325,
Gm14326, Zfp971, Taf4, 4921531C22Rik, Lsm14b, Psma7, Ss18l1, Osbpl2, Rps21, Mir3091, Mrgbp, Ogfr, Dido1, Ythdf1, Ppdpf, Helz2, Rtel1, Tpd52l2, Dnajc5, Zfp512b, Tcea2, Pkia, Zc2hc1a, Mrps28, Tpd52,
Pag1, Fabp5, Rbis, Ca13, Mtfr1, ENSMUSG00000048106, Hps3, Ect2, 1700125G22Rik, Nceh1, Fndc3b, Pld1, Mecom, Sec62, ENSMUSG00000097786, Skil, Pik3ca, Zfp639, Ndufb5, Mrpl47, Ttc14, Atp11b, Zfp267, Anxa5, 1810062G17Rik,
Mir7009, ENSMUSG00000083388, Ccna2, Spry1, Gm42922, Ankrd50, Hspa4l, Plk4, Larp1b, Pgrmc2, Jade1, ENSMUSG00000103843, D3Ertd751e, Sclt1, Gm37854, Noct, Elf2, Rab33b, Gm38160, 5031434O11Rik, Gm38200, Gm30074, Foxo1, Lhfpl6, Gm42901,
Nhlrc3, Proser1, Supt20, Spart, Wwtr1, Commd2, Rnf13, Pfn2, Tsc22d2, Siah2, 4930593A02Rik, Mbnl1, Dhx36, Miso1, Tiparp, 4931440P22Rik, Mir8120, Ccnl1, Gm37305, Shox2, Rsrc1, Mfsd1, Schip1, Trim59, Serpini1,
Pdcd10, Golim4, Gm37256, Rapgef2, 6430573P05Rik, Pdgfc, Ctso, Mnd1, Fhdc1, Fbxw7, Gatb, ENSMUSG00000085527, Glt28d2, Gm37240, ENSMUSG00000106508, Sh3d19, Rps3a1, Gm37933, Dclk2, Pear1, Insrr, Hdgf, Mrpl24, Nes, Gpatch4,
Naxe, Iqgap3, 1700113A16Rik, Cct3, Tsacc, Smg5, Pmf1, Mex3a, Ubqln4, Arhgef2, ENSMUSG00000093390, Khdc4, Gm43714, Rit1, Msto1, Ash1l, Dap3, Fdps, ENSMUSG00000105204, Hcn3, Mtx1, Mir92b, Krtcap2, Trim46, Efna3,
Zbtb7b, Gm15417, Flad1, Cks1b, Shc1, Pygo2, Adar, Atp8b2, Ltap1, Ubap2l, Gm53012, Tpm3, Slc39a1, Crtc2, Dennd4b, Gatad2b, ENSMUSG00000105350, Ints3, Chtop, S100a3, S100a4, S100a6, S100a11, Them4, Gm15264,
Cgn, ENSMUSG00000085956, Pip5k1a, Sema6c, Cdc42se1, Mllt11, Prune1, Mindy1, Cers2, ENSMUSG00000093424, Setdb1, Arnt, Ensa, Mcl1, Adamtsl4, Mir7014, Tars2, Ciart, Aph1a, Anp32e, Vps45, Otud7b, Mtmr11, Sf3b4, ENSMUSG00000097204,
Bola1, H2ac21, H2bc21, H2ac20, Gm15444, ENSMUSG00000106431, H3c15, H2ac19, Gm20632, ENSMUSG00000106587, ENSMUSG00000095701, Lix1l, Rbm8a, 6330549D23Rik, Pex11b, Gm42957, Pias3, Bcl9, Fmo5, Pde4dip, Sec22b, Gm15999, Notch2, Zfp697, Wars2,
Ttf2, Igsf3, Vangl1, ENSMUSG00000089916, Sike1, Dennd2c, Lrig2, ENSMUSG00000105659, Ppm1j, Rhoc, St7l, Capza1, Cttnbp2nl, Ddx20, Inka2, Wdr77, Atp5pb, Gm42890, Dram2, Cept1, Lrif1, Rbm15, Ahcyl1, Csf1, Gstm1,
Ampd2, Gnai3, Cyb561d1, Tmem167b, Taf13, Gpsm2, Prpf38b, Eeig2, Rnpc3, S1pr1, Gm9889, Sass6, Trmt13, Slc72a1, Agl, Tlcd4, Alg14, Cnn3, Gm42928, Gm42929, Gm43607, F3, Gm43823, Abcd3, Arhgap29,
Gclm, Bcar3, Fnbp1l, Arln, 4933405D12Rik, Sec24d, Mettl14, Snora24, ENSMUSG00000104960, Camk2d, Larp7, Zgrf1, Ap1ar, Gm43653, Fam241a, Pitx2, Gar1, Mcub, Sec24b, Hadh, Papss1, Ints12, Gstcd, Cxxc4, Cisd2,
Ube2d3, 4930539J05Rik, Ppp3ca, H2az1, ENSMUSG00000105676, Lamtor3, Gm43689, Gm43691, Trmt10a, Mttp, Adh7, Metap1, Eif4e, Mir1956, Pdlim5, Pkn2, 9530052C20Rik, Gm43646, Lmo4, Sh3glb1, Odf2l, Ccn1, ENSMUSG00000097183, Bcl10, Ctbs,
Prkacb, Ttll7, Fubp1, Dnajb4, Rabggtb, ENSMUSG00000065463, Gm43400, Acadm, Lrriq3, Fpgt, 1810013D15Rik, Cth, Rps20, Gm24016, Plag1, Chchd7, Sdcbp, Rab2a, Asph, ENSMUSG00000092724, Plekhf2, Ndufaf6, Ints8, Dpy19l4, Virma,
Pdp1, 1700123M08Rik, Triqk, Decr1, Nbn, Ripk2, Parail, Cpne3, Wwp1, Ccnc, Mms22l, Ndufaf4, Manea, Gm11915, Map3k7, Casp8ap2, Mdn1, Lyrm2, Ankrd6, Ube2j1, 4933421O10Rik, Pnrc1, Rngtt, Gm11934, Cnr1,
Akirin2, Cfap206, C9orf72, ENSMUSG00000084828, Aco1, Tzmp1, Dnaja1, Mir207, Smu1, ENSMUSG00000094959, ENSMUSG00000095871, Mir5123, B4galt1, Bag1, Chmp5, Ubap2, Dcaf12, Ubap1, Kif24, Nudt2, Myorg, Fam219a, Dnai1, Il11ra1, Ccl27a,
Dnajb5, Vcp, Fancg, Stoml2, Atosb, Unc13b, Atp8b5, Rusc2, Ccdc107, Rmrp, Arhgef39, Tpm2, Tln1, Creb3, Gba2, Rgp1, Hint2, Glipr2, Gne, Rnf38, Melk, Zcchc7, Zbtb5, 1700055D18Rik, Polr1e,
Tomm5, Trmt10b, Exosc3, Dcaf10, Slc25a51, Gm829, Tdrd7, Ncbp1, Tstd2, Trmo, Anp32b, Nans, Coro2a, Tbc1d2, Nr4a3, Stx17, Erp44, Invs, Tex10, Nipsnap3b, Slc44a1, Fsd1l, Elp1, Abitram, Tmem245,
Ptpn3, Pakap, Txn1, Ecpas, Hsdl2, Snx30, Slc31a2, Prpf4, Cdc26, Wdr31, Pole3, 4933430I17Rik, Atp6v1g1, Tex48, Cdk5rap2, Megf9, Kdm4c, ENSMUSG00000085482, Dmac1, Nfib, Snapc3, Ccdc171, Dennd4c, Rps6, Cdkn2b,
Tusc1, Mysm1, ENSMUSG00000086251, Usp1, Gm12681, Cachd1, Jak1, Ak4, Leprot, Mier1, Dnai4, Pars2, Ttc4, Gm12746, Cyb5rl, Mrpl37, Tmem59, Tceanc2, Lrrc42, Ift25, Glis1, ENSMUSG00000092723, Magoh, Scp2, Zyg11b,
Orc1, Prpf38a, Cc2d1b, Gm12743, Txndc12, Btf3l4, Osbpl9, Eps15, Cdkn2c, Faf1, Spata6, Foxd2, Foxd2os, Cmpk1, Mob3c, Nsun4, Lrrc41, Uqcrh, Rad54l, ENSMUSG00000028700, Gpbp1l1, Ccdc17, C530005A16Rik, Nasp, Akr1a1,
Prdx1, Tesk2, Mutyh, Toe1, Urod, Hectd3, Dynlt4, Btbd19, Plk3, Rps8, Snord55, Kif2c, Tmem53, Armh1, Rnf220, St3gal3, Kdm4a, Elovl1, Cdc20, Slc2a1, Zfp691, Svbp, P3h1, AU022252, Ppih,
Ppcs, Zmynd12, Hivep3, Foxo6, Nfyc, Zfp69, Zmpste24, Rlf, Ppt1, Cap1, Bmp8a, Macf1, Akirin1, Rragc, Gm12905, Mtf1, Yrdc, 1110065P20Rik, Cdca8, Airim, Dnali1, Snip1, Meaf6, Gm12932, Zc3h12a,
Mrps15, Lsm10, Stk40, Thrap3, Adprs, Ago3, Ago1, Psmb2, AU040320, Ncdn, Zmym1, Zmym6, Smim12, Zcchc17, Snrnp40, Mecr, Epb41, ENSMUSG00000070717, Trnau1ap, Snora73a, Snhg3, Phactr4, Sesn2, Gm12981, Atp5if1,
Dnajc8, Eya3, Fam76a, Ahdc1, Wasf2, Tent5b, Trnp1, Gpatch3, Arid1a, Sh3bgrl3, Cep85, Zfp593, Pdik1l, Pafah2, Stmn1, ENSMUSG00000092812, Paqr7, Aunip, Mtfr1l, Man1c1, Ldlrap1, Maco1, Tmem50a, Rsrp1, Syf2,
Clic4, Srsf10, Fuca1, Gale, Lypla2, Eloa, Zfp46, Hnrnpr, Luzp1, Cdc42, ENSMUSG00000101493, Ece1, Hp1bp3, Ddost, Ubr4, Aldh4a1, Rcc2, Atp13a2, Crocc, Necap2, Szrd1, ENSMUSG00000085395, Epha2, ENSMUSG00000048406, Dnajc16,
Prdm2, Gm42346, Miip, Fv1, Mfn2, Mthfr, Clcn6, Ubiad1, Camta1, Dnajc11, Thap3, Phf13, Klhl21, Gm9768, Plekhg5, Acot7, Icmt, Rpl22, Lrrc47, Wrap73, Rer1, Morn1, Ski, Faap20, Gnb1,
Mib2, Ssu72, Tmem240, 1500002C15Rik, Atad3a, Atad3aos, Ccnl2, Mxra8, Mxra8os, Acap3, Pusl1, C1qtnf12, Sdf4, B3galt6, 9430015G10Rik, Noc2l, Fam133b, Gm43017, Gatad1, Krit1, Ankib1, Cyp51, Cldn12, Fam237b, Cfap69,
Steap1, Dbf4, Slc25a40, Rundc3b, Abcb1b, Gm5106, Dmtf1, ENSMUSG00000085352, Sema3c, Gm29254, Phtf2, Tmem60, Rsbn1l, A630072M18Rik, Armc10, Fbxl13, Psmc2, Dnajc2, Orc5, 6030443J06Rik, ENSMUSG00000106269, 5031425E22Rik, Hycc1, Abcb8, Cdk5,
Fastk, Tmub1, ENSMUSG00000105858, Agap3, ENSMUSG00000104190, Abcf2, Smarcd3, Nub1, ENSMUSG00000089475, Rheb, Prkag2, Kmt2c, 1700096K18Rik, Paxip1, Insig1, Gm26608, Tyms, Hadha, Hadhb, Selenoi, ENSMUSG00000085099, Slc35f6, Mir5625, Cenpa, Ost4,
Emilin1, Slc5a6, Atraid, ENSMUSG00000101678, Gtf3c2, Eif2b4, Snx17, Ppm1g, Nrbp1, Gm9970, Gpn1, ENSMUSG00000107142, Mrpl33, Rbks, Babam2, Fosl2, Ppp1cb, Gm43312, Prr14l, Ywhah, Ctbp1, Maea, Uvssa, Gm43851, Fam53a,
ENSMUSG00000097271, Tmem129, Tacc3, Letm1, Nsd2, Nelfa, Nicol1, Rnf4, Fam193a, Tnip2, Add1, Mir7036b, Slc75a1, Nop14, Grk4, Grpel1, 2210406O10Rik, Tada2b, Cfap184, Tbc1d14, D5Ertd579e, Mrfap1, Wfs1, Stx18, Zbtb49,
Lyar, Wdr1, Rab28, Cpeb2, Gm43184, Gm43183, Qdpr, Lap3, Adgra3, Gm42460, Dhx15, 9230114K14Rik, Pi4k2b, Anapc4, Rbpj, Pgm2, Gm3716, Klf3, ENSMUSG00000106205, Fam114a1, Mir574, Wdr19, Rfc1, Ugdh, Smim14,
Gm43552, ENSMUSG00000107195, Ube2k, N4bp2, ENSMUSG00000106978, Apbb2, Uchl1, Uchl1os, Tmem33, Gm40314, Slc30a9, ENSMUSG00000097840, Bend4, ENSMUSG00000106832, C330024D21Rik, Commd8, Nfxl1, Nipal1, Slain2, ENSMUSG00000052154, Sgcb, Gm43799, Usp46, Snora26, Dancr,
Gm43416, Fip1l1, Pdgfra, Srd5a3, Clock, Gm7467, Aasdh, Ppat, Paics, Rest, Polr2b, Noa1, Igfbp7, Cenpc1, Ythdc1, Rufy3, Dck, Slc4a4, Cox18, Gm19610, Areg, Cdkl2, G3bp2, Uso1, Naaa,
Nup54, Scarb2, Stbd1, Septin11, Gm43173, Ccng2, ENSMUSG00000094471, Cnot6l, Mrpl1, Anxa3, Paqr3, Gm8041, Prdm8, Cfap299, Hnrnpd, Hnrnpdl, Sec31a, 5430416N02Rik, ENSMUSG00000098711, ENSMUSG00000098793, Gm42690, Lin54, Cops4, ENSMUSG00000087786, Mrps18c,
Helq, Gm43511, Gpat3, Ptpn13, Aff1, Klhl8, Hsd17b11, Lrrc8b, Lrrc8c, Lrrc8d, Zfp644, Gm28039, Cdc7, Gm43422, Tgfbr3, Gm26692, ENSMUSG00000105421, Dr1, Slc49a3, Pcgf3, Tmem175, Gak, Gm35315, Gtpbp6, Chfr,
Pgam5, Pole, Pxmp2, Fbrsl1, Gm42596, Ep400, Gm15559, Pus1, Ulk1, Ttc28, Pitpnb, ENSMUSG00000099219, Gm27680, Tpst2, Tfip11, Ficd, Sart3, Iscu, Tmem119, Coro1c, Gm42797, Ssh1, Usp30, Alkbh2, Ung,
Kctd10, Ube3b, Mmab, Mvk, Fam222a, Gltp, Git2, Gm57857, Acads, Coq5, Dynll1, ENSMUSG00000086368, Srsf9, Gm13832, ENSMUSG00000081282, Pxn, Gcn1, Rab35, 1110006O24Rik, Cit, Suds3, Taok3, Spring1, Rnft2, Med13l,
Rbm19, Plbd2, Slc8b1, Tpcn1, Drc10, Ddx54, Rita1, Hectd4, Tmem116, Erp29, Aldh2, Gm42879, Atxn2, Sh2b3, Pheta1, ENSMUSG00000104719, Ppp1cc, Fam216a, Gpn3, Arpc3, Anapc7, P2rx4, Camkk2, Gm43684, Anapc5,
Rnf34, Tmem120b, Rhof, Gm38102, AI480526, Setd1b, Psmd9, Mlxip, Gm15747, Gm15751, Diablo, Gm49027, Gm42651, Zcchc8, Denr, Vps37b, ENSMUSG00000106261, Gm43661, Mphosph9, Mtrfr, Sbno1, ENSMUSG00000099144, Kmt5a, Tmed2, Ddx55,
Atp6v0a2, Ccdc92, Zfp664, Ncor2, Ubc, Gm10382, Aacs, Slc15a4, Gm43474, Stx2, Ran, Mmp17, Mrps17, Nipsnap2, Psph, Cct6a, Sumf2, Nupr2, Asl, Crcp, Kctd7, Tmem248, Gm6598, Sbds, Tyw1,
Gtf2i, Gm42884, Rfc2, Abhd11, Gm43372, Bud23, Dnajc30, Mlxipl, Tbl2, Bcl7b, Baz1b, Fzd9, Pom121, Hip1, Tmem120a, Styxl1, Mdh2, Ywhag, Ssc4d, Lrwd1, Alkbh4, 4933404O12Rik, Fis1, Plod3, Znhit1,
Vgf, Ap1s1, Serpine1, Trip6, Slc12a9, Gm43012, Ephb4, Pop7, 9130604C24Rik, Actl6b, Mospd3, ENSMUSG00000105408, Pcolce, Gm36266, ENSMUSG00000029720, Fbxo24, Lrch4, Agfg2, Nyap1, Spacdr, Mepce, Ap4m1, Mcm7, Cnpy4, Taf6,
Trappc14, 6330418K02Rik, Zfp68, Gm42815, Pdgfa, 6330403L08Rik, Dnaaf5, Sun1, Get4, Cox19, Gpr146, Chlsn, Zfand2a, Micall2, Mafk, Mad1l1, Snx8, Eif3b, Chst12, Lfng, Gm43703, Brat1, Gna12, Ap5z1, Fbxl18,
Actb, Zfp12, Zfp316, BC030343, Ints15, Gm42501, Rac1, Fam220a, Smim10l3, Usp42, Eif2ak1, Aimp2, ENSMUSG00000079109, Lmtk2, Tecpr1, Gm43267, Bri3, Baiap2l1, Dmrt1i, Trrap, Smurf1, Arpc1b, Ptcd1, Cpsf4, Zkscan5,
Zfp655, Rnf6, Cdk8, Usp12, ENSMUSG00000104845, Lnx2, Polr1d, Pan3, Pomp, Katnal1, Hmgb1, Uspl1, Mm2pr, Tex26, B3glct, N4bp2l2, Stard13, ENSMUSG00000097321, Samd9l, Gng11, Bet1, Col1a2, Sdhaf3, Gm26774, Asns,
Tmem168, Samtor, Smim30, 1110019D14Rik, Tes, Gm15473, Gm4876, Cav2, Cav1, Lsm8, ENSMUSG00000106874, Ing3, Cped1, Fam3c, Ndufa5, Asb15, Wasl, Gcc1, Snd1, Rbm28, Impdh1, Calu, Ccdc136, ENSMUSG00000092956, Atp6v1f,
Smkr-ps, Zc3hc1, Tmem209, Ssmem1, Cep41, Copg2, ENSMUSG00000085321, Lncpint, Gm43800, Mkln1, Mkln1os, Akr1b8, Cald1, Cnot4, Mtpn, Ptn, Zc3hav1, Ubn2, Luc7l2, Klrg2, Gm23010, Parp12, 4930599N23Rik, Mrps33, Agk,
Ssbp1, Ephb6, Casp2, Epha1, Tcaf1, Tpk1, Cul1, ENSMUSG00000052241, Ezh2, Rny1, Zfp398, Zfp212, Zfp956, Krabd3, Gm16630, Zfp775, Malsu1, Igf2bp3, Tra2a, Fam221a, Osbpl3, Cycs, 5430402O13Rik, Hnrnpa2b1, Cbx3,
Skap2, Gm44077, Hoxa1, Hotairm1, ENSMUSG00000098537, ENSMUSG00000099068, Hoxa5, Hibadh, Tax1bp1, Gm43966, Jazf1, Mturn, Gm28402, Ggct, Gars1, Avl9, Kbtbd2, ENSMUSG00000108080, Nt5c3, Vmn1r4, Ppm1k, Pyurf, Lancl2, Vopp1, Mad2l1,
Serbp1, Rpia, Eif2ak3, Rpl34-ps1, Krcc1, Mir8112, Rmnd5a, Chmp3, ENSMUSG00000107406, Kdm3a, Mrpl35, Immt, Gm44771, Polr1a, Ptcd3, Tmem150a, Mat2a, Particl, Tgoln1, Tcf7l1, Tmsb10, Dnah6, Pole4, Pcgf1, Rtkn,
Dctn1, Mthfd2, Gm43890, Bola3, Dguok, Stambp, Nagk, Paip2b, Spr, Sfxn5, Rab11fip5, Smyd5, Dusp11, Pcyox1, C87436, Pcbp1, 1600020E01Rik, Mxd1, Gmcl1, Gm44036, Anxa4, Gfpt1, Cnbp, ENSMUSG00000107798, Rab7,
Gata2, Ruvbl1, Sec61a1, Gm44430, Mcm2, Tpra1, Gm44207, Plxna1, Chchd6, Txnrd3, Zxdc, Slc41a3, Hdac11, ENSMUSG00000107397, Fbln2, ENSMUSG00000097693, 1810044D09Rik, Tmem43, Xpc, Lsm3, Slc6a6, Nr2c2, Rbsn, ENSMUSG00000045095, Lrig1,
Eogt, Gm44065, Uba3, Mitf, Rybp, Trnt1, Crbn, Arl8b, Edem1, Rad18, Mtmr14, Ogg1, Gm15492, Tada3, Arpc4, Tatdn2, Hrh1, Atg7, Tamm41, Raf1, ENSMUSG00000107994, Mbd4, Ift122, Plxnd1, Washc2,
9530062K07Rik, Marchf8, Gm44957, Zfp637, Hnrnpf, ENSMUSG00000042087, Gm43863, Zfp248, Fbxl14, Erc1, Rad52, ENSMUSG00000097831, Kdm5a, M6pr, Gm5112, Necap1, Atn1, Spsb2, Ptms, Mlf2, Cops7a, Zfp384, Chd4, Nop2, Gapdh,
Tnfrsf1a, Cd9, ENSMUSG00000101162, Rad51ap1, Ferry3, Tigar, Parp11, Tead4, Tulp3, Gm26770, Foxm1, 2310001H17Rik, Gm47861, Olr1, Gabarapl1, ENSMUSG00000097675, Etv6, Crebl2, Gpr19, 2810454H06Rik, Cdkn1b, Gprc5a, Hebp1, H4c16, Gm43969,
H2aj, ENSMUSG00000105415, Dera, Pyroxd1, C2cd5, Caprin2, Sinhcaf, Leng1, Gm15929, Tsen34, Mboat7, Leng8, D030047H15Rik, Hspbp1, Kmt5c, Tmem238, Zfp628, Zfp524, Fiz1, Gm44973, Zfp865, Zfp784, U2af2, Gm45133, Epn1,
Zfp78, Zfp28, Zfp954, Zik1, Zfp551, Zfp606, Rps5, Zfp324, Trim28, Chmp2a, Lig1, Zswim9, Selenow, Ehd2, Bicra, Napa, Dhx34, Ccdc9, Zc3h4, Arhgap35, Dact3, 9330104G04Rik, Gng8, ENSMUSG00000108671, Calm3,
Ccdc61, Mypop, Sympk, Foxa3, Dmpk, Mir3100, Six5, Fbxo46, Qpctl, Snrpd2, Opa3, ENSMUSG00000089636, Vasp, Fosb, Polr1g, Ppp1r13l, Ercc2, Ppp1r37, Zfp296, Clasrp, Clptm1, Tomm40, Lncob1, Nectin2, Gm16174,
Pvr, ENSMUSG00000090075, Zfp180, Smg9, Irgq, Gm53033, Rps19, Rabac1, Pou2f2, Dedd2, ENSMUSG00000108523, Zfp526, Gsk3a, Cic, Pafah1b3, Megf8, 4732471J01Rik, Lipe, Bckdha, Exosc5, Axl, Rab4b, Itpkc, Sertad3, Sertad1,
Prx, ENSMUSG00000087371, Pld3, 2310022A10Rik, Zfp607b, Timm50, Plekhg2, Zfp36, Gm44710, Paf1, Med29, Gmfg, Samd4b, Pak4, Fbxo17, Sirt2, Nfkbib, Hnrnpl, Gm44702, Actn4, Ggn, Catsperg1, Yif1b, Sipa1l3, Zfp74,
Zfp568, Zfp14, Zfp382, Cox7a1, Capns1, Tbcb, Polr2i, 1700020L13Rik, Wdr62, E130208F15Rik, Arhgap33, Hspb6, Proser3, Mir9769, Lin37, Cox6b1, Rbm42, Fxyd5, Gramd1a, Pdcd2l, ENSMUSG00000086184, Cebpg, ENSMUSG00000108333, Gpatch1, Pdcd5,
Ccne1, Zfp619, Zfp715, Siglecg, 1700028J19Rik, 2410002F23Rik, Gm28496, Emc10, Garin5a, Pold1, Nr1h2, Atf5, ENSMUSG00000074141, Nup62, Akt1s1, Tbc1d17, Mir707, Ptov1, Cpt1c, Prmt1, Gm15545, Irf3, Nosip, Prrg2, Snord35a,
Snord34, Gm45713, Flt3l, Ppfia3, Mtag2, Gm45619, Snrnp70, Gys1, Ruvbl2, Bax, Dbp, Sphk2, Rpl18, Cyth2, Gm45444, Tmem143, Syngr4, Emp3, Nomo1, Gtf2h1, Hps5, Ldha, Tsg101, Uevld, Spty2d1,
Gm32031, Zdhhc13, E2f8, Gm2788, Cyfip1, Nipa2, ENSMUSG00000087178, Atp10a, Peg12, Mtmr10, Gm45212, Mphosph10, Mcee, Chsy1, Asb7, Lins1, Lysmd4, 1700112J16Rik, Mef2a, 4833412C05Rik, Arrdc4, Rgma, Gm44686, Chaserr, Det1,
ENSMUSG00000108791, Mfge8, Abhd2, ENSMUSG00000108387, Ticrr, Pex11a, Wdr93, Arpin, Gm44951, Ttll13, Ngrn, Prc1, Unc45a, Fes, Iqgap1, Wdr73, Sec11a, Pde8a, Rps17, Ramac, Gm45867, ENSMUSG00000109383, Tlnrd1, Abhd17c, ENSMUSG00000097016,
Fah, Zfand6, 2610206C17Rik, Fzd4, Prss23, Eed, E230029C05Rik, Picalm, 2310010J17Rik, Ccdc83, Crebzf, Ankrd42, Gm37008, Ddias, Prcp, Usp35, Kctd21, Ints4, Pak1, Tsku, Uvrag, Gm45185, Dgat2, Serpinh1, Gdpd5,
Pold3, Mrpl48, Rab6a, Fam168a, Arhgef17, Atg16l2, Arap1, Anapc15, Lrrc51, Rhog, Stim1, Rrm1, Trim68, Fhip1b, Gm45885, Cavin3, Gm45667, Rrp8, Ilk, Mrpl17, Tmem9b, 4930431P19Rik, Tmem41b, Zfp143, ENSMUSG00000073867,
Wee1, Swap70, Sbf2, Rnf141, Ctr9, ENSMUSG00000109808, Mical2, Tead1, ENSMUSG00000085945, Bmal1, Gm45614, Far1, Copb1, Psma1, Rps15a, Arl6ip1, Itpripl2, Thumpd1, Lyrm1, Dcun1d3, Uqcrc2, Gm45112, Mosmo, ENSMUSG00000097343, Polr3e,
Slc68a2, Cdr2, Mettl9, ENSMUSG00000053358, Gga2, Ubfd1, Ears2, Dctn5, Palb2, Plk1, ENSMUSG00000086942, Tnrc6a, Lcmt1, Kdm8, Nsmce1, Xpo6, Nfatc2ip, Rabep2, Atxn2l, Nupr1, Ppp4c, Aldoa, Gm57854, Sez6l2, Asphd1,
Mvp, Pagr1b, Pagr1a, Maz, Zfp553, Zfp768, Zfp747, Zfp764l1, Zfp688, Prr14, Gm39090, Bcl7c, Mir762, Fbxl19, Setd1a, Zfp668, Fus, Zfp696, Tgfb1i1, Tial1, Gm32816, Inpp5f, Sec23ip, Gm44672, Fgfr2,
Ate1, Htra1, 2310057M21Rik, Acadsb, Ikzf5, Bub3, Ctbp2, Edrf1, Dhx32, Fank1, ENSMUSG00000108478, Ptpre, 9430038I01Rik, Bnip3, Cfap46, Zfp511, Tubgcp2, Echs1, Paox, Bet1l, Ric8a, Ifitm2, Gm45717, Rnh1, Rassf7,
Mir210, Phrf1, Taldo1, Gatd1, Pidd1, Rplp2, Pnpla2, Cd151, Gm10575, Ap2a2, Tollip, Dusp8, ENSMUSG00000109958, Cd81, R74862, Tnfrsf22, Osbpl5, Mrgpre, Cttn, Gm14376, Gm44930, Insr, Arhgef18, Mcoln1, Pnpla6,
Stxbp2, Trappc5, Gm45231, Lrrc8e, Snapc2, Cers4, Gm7461, Gm6410, Efnb2, ENSMUSG00000040467, Lig4, Abhd13, Naxd, Cars2, Ing1, Ankrd10, Mir7238, Lamp1, Slc9d1, Dcun1d2, ENSMUSG00000107742, Rasa3, Upf3a, Coprs, Fbxo25
